Relations of Homo sapiens S100A3 in curated interaction databases, through Pathway Commons

S100A3 interacts with AKT1 (IntAct/BioGRID) [PMID 34591612]; AKT3 (IntAct/BioGRID) [PMID 34591612]; ANXA9 (BioGRID) [PMID 33961781]; APBA1 (BioGRID) [PMID 33961781]; ATPSCKMT (BioGRID) [PMID 33961781]; BHLHE23 (BioGRID) [PMID 33961781]; BTC (BioGRID) [PMID 33961781]; CAPZA2 (BioGRID) [PMID 33961781]; CEP20 (IntAct) [PMID 31837246]; CEP43 (IntAct) [PMID 31837246]; CEP85L (BioGRID) [PMID 33961781]; COASY (IntAct/BioGRID) [PMID 26186194, 28514442]; CSGALNACT1 (BioGRID) [PMID 33961781]; CXorf66 (BioGRID) [PMID 33961781]; DDX24 (BioGRID) [PMID 35864588]; DHRS12 (BioGRID) [PMID 33961781]; DLG3 (IntAct/BioGRID) [PMID 17353931]; FBXL4 (IntAct/BioGRID) [PMID 28514442, 33961781]; FBXO3 (BioGRID) [PMID 33961781]; FOS (BioGRID) [PMID 33961781]; HEPN1 (BioGRID) [PMID 33961781]; IL31RA (IntAct/BioGRID) [PMID 28514442, 33961781]; IQUB (BioGRID) [PMID 33961781]; ISCA2 (BioGRID) [PMID 33961781]; ITGAD (BioGRID) [PMID 33961781].
S100A3 interacts with KDELR2 (BioGRID) [PMID 33961781]; LNX1 (IntAct/BioGRID) [PMID 32296183]; LRCH1 (BioGRID) [PMID 33961781]; MCM2 (BioGRID) [PMID 25963833]; MRPL38 (IntAct/BioGRID) [PMID 28514442, 33961781]; MYH9 (IntAct) [PMID 31837246]; NAA50 (BioGRID) [PMID 33961781]; NCOR1 (BioGRID) [PMID 30532072]; NPM1 (BioGRID) [PMID 30532072]; OR51E2 (IntAct/BioGRID) [PMID 26186194, 28514442, 33961781]; PEMT (BioGRID) [PMID 33961781]; PLD5 (BioGRID) [PMID 33961781]; PML (BioGRID) [PMID 30532072]; POLG2 (BioGRID) [PMID 33961781]; PRAM1 (BioGRID) [PMID 30532072]; PTDSS1 (BioGRID) [PMID 33961781]; PYHIN1 (IntAct/BioGRID) [PMID 26186194, 28514442, 33961781]; RAB11B (IntAct/BioGRID) [PMID 26186194, 28514442]; RAB11FIP4 (IntAct/BioGRID) [PMID 28514442, 33961781]; RAB9B (BioGRID) [PMID 33961781]; RARA (BioGRID) [PMID 30532072]; RARG (BioGRID) [PMID 30532072]; S100A1 (IntAct/BioGRID) [PMID 32296183]; S100A10 (IntAct/BioGRID) [PMID 32296183]; S100A2 (IntAct/BioGRID) [PMID 32296183].
S100A3 interacts with S100Z (IntAct/BioGRID) [PMID 32296183]; SEMG2 (IntAct/BioGRID) [PMID 28514442, 33961781]; SGIP1 (BioGRID) [PMID 33961781]; SKA2 (BioGRID) [PMID 33961781]; SLC6A20 (BioGRID) [PMID 33961781]; SLC8A1 (IntAct) [PMID 31837246]; SRMS (BioGRID) [PMID 33961781]; SYP (BioGRID) [PMID 33961781]; TEX35 (IntAct/BioGRID) [PMID 26186194, 28514442, 33961781]; TFG (IntAct/BioGRID) [PMID 26186194, 28514442, 33961781]; TGIF2LX (BioGRID) [PMID 33961781]; THNSL1 (BioGRID) [PMID 33961781]; TP53 (IntAct) [PMID 31837246]; TRPM4 (IntAct) [PMID 31837246]; VTI1B (BioGRID) [PMID 26186194]; ZMAT4 (IntAct/BioGRID) [PMID 28514442, 33961781].